Transcription factor: PTF1A (pancreas associated transcription factor 1a)
Species: Homo sapiens
Database: ChEA3 tissue library, fibroblast
Content: genes co-expressed with the factor in samples of this tissue

Co-expressed genes (300):
PRAMEF25 KRTAP10-3 TRIM51BP TEX47 TIFAB FGFR3P5 FAM90A17 OR4B1 CH17-128G5.1 NOBOX RP11-424I3.1 SIGLECL1 TRIM51HP CETN1 ELOBP3 OR10Z1 KRTAP11-1 FAM90A15 RP11-618M23.1 IGLV3-32 USP17L22 CH507-254M2.4 RP11-228O6.2 RP5-937E21.1 SRIP1
CTD-3051L14.14 RP11-216M21.9 SPATA31E3P KRT128P RP11-375N15.1 FAM8A2P IL9RP2 SPATA31A1 MRGPRG OR13Z3P C18orf63 SOCS2P2 ZNF877P KRTAP9-4 MROH5 RP11-497J7.4 OC90 OR9K2 TRBV7-5 OR4A16 OR51T1 MGAT4D NTF6A SLC25A1P4 RP11-122C5.2
OR5J2 RP11-310K10.1 TAAR1 BPIFB2 LRRC53 VN1R32P RP13-213K19.1 TBC1D3P1 OR10J9P OR10D5P CST13P SRMP1 OR5K3 MS4A1 IFNL4 RCBTB2P1 RP1-172B20.6 RP11-111A24.2 NXF4 UGT2B10 TIMD4 OR2L2 OR4N3P SERPINA7 DCDC2C
HMGB3P18 PRPS1P1 CCER1 AC005758.1 CPNE6 RP11-115P21.1 NATP FAM149B1P1 HCG22 RP11-379K17.2 RP11-536C10.10 RP11-361A21.3 NTF6G TRPC5OS CRYGB RP11-96A1.4 GUSBP8 RP11-206P5.1 OR1E2 FEM1AP3 AC004899.3 TBC1D28 GULOP ZBED1P1 GARIN5B
RP11-49K24.9 AC068042.1 SLC17A6 OR3A3 CH17-38B12.4 VCX3A CR392000.1 RP11-925D8.3 KRTAP21-1 CBLL2 USP17L6P SPATA31E2P DAO ADAM7 MROH4P KCNA6 ACKR5 XXBAC-BPGBPG24O18.1 NLRP6 OR5B2 SLC6A19 KRT8P25 CYP4F23P CTD-2525I3.8 AC116050.1
TCP10L2 POM121L2 TRIM42 TEKT1 IGKV1D-33 LRRC34P2 LYZL1 AC118758.1 AC009541.1 CD1E WASF1P1 FOXN3P1 RBM22P1 RP11-261B23.2 AC090505.5 PGBD4P8 MTCO3P39 AF121897.4 FAR2P4 RP11-321E2.2 OR2A14 KCNJ1 NBPF21P RBMXL3 TREML4
RP11-274B18.3 CEACAM16 DNAI2 USP17L11 FOXI1 PHF2P2 CDCP2 PGAM1P3 RPL17P45 PHB2P1 CTD-2301A4.1 RP1-281H8.3 OR51I1 RP11-440D17.2 KNOP1P1 PHKG1P2 SDAD1P4 AC136352.2 GCGR SLCO1B1 SOCS5P1 RP11-167P22.5 RP13-225O21.5 NWD2 ADAM30
RP11-313I2.8 RP3-433G13.1 RP11-429G17.2 RP11-633G11.1 ABHD17AP7 TUBB4BP4 DNAAF11P1 MOS CTHRC1P1 BNIP5 CTB-60E11.12 RP11-298E10.1 MTCO3P5 C3P1 GOLGA8DP PIGPP2 MRPS17P3 OR5AN1 REXO1L3P RAD54L2 DUX4L17 CYP2AC1P RP11-564C4.4 RP11-146D12.5 OR5M13P
MARVELD2 CHRM1 RP11-593F5.1 KRTAP27-1 OR5AC1 IGLV3-16 DUXAP11 RP13-177J6.4 RPL35AP22 IGKV2D-14 AC007064.29 OR10H5 CYB5AP5 DDX11L5 DRD5 OR2G2 TRAV8-1 MTND5P32 RP11-443B9.1 RP11-98H4.4 TRAV26-2 GLYCAM1 AC063979.1 RP11-478B11.2 MTCYBP31
RPSAP35 NBPF4 AF213884.1 CTD-2267G17.2 CT476828.21 CT476828.5 RP11-261B23.1 OR5K4 IFNA7 MTNR1A RP11-560L11.1 OR6C70 OR5AR1 RP11-698E18.1 MTCO1P52 RP3-416J7.1 PDLIM1P3 OR4S2 OR2T11 RP11-583F24.3 RNF133 SSX6P PRSS38 RP11-313I2.13 OR4A44P
AC008074.5 AC103563.7 KIR3DP1 RP11-362I1.2 CT476828.20 FLYWCH1P1 RP11-366M4.15 RP11-499P1.1 AQP12B TAAR9 RP11-326K13.2 RP11-32A1.2 ANKRD20A10P RP11-597A11.4 RP11-419C19.1 KRTAP10-4 RP11-62L10.1 ISCUP1 OR2AM1P BPIFA2 CDC27P1 RP11-719K4.3 SLC32A1 MTND4P18 OR5M11
SLC17A2 SLC9A3P1 RP11-93H12.3 CTB-14A14.1 PGAM4P2 SPATA19 RP3-344J20.3 KRT18P1 RP11-524L6.4 OR6N2 AP1S2P1 RP11-314N2.2 RP13-228J13.9 HSD3BP1 AC152010.1 CD3E RP4-633H17.2 IFNA4 GPIHBP1 CTD-2275D10.2 DUXAP5 KLF2P4 NEUROD1 RP11-529A4.12 RP11-244K5.7
